Organism: Homo sapiens
Source: Harmonizome dataset Tabula Sapiens Gene-Cell Associations
Set type: cell type
Association: gene-cell type associations by differential expression of gene across cell types
Measurement: gene expression by RNA-seq

Genes (100):
HECW2, BTNL9, HYAL2, NOTCH4, LIPE, PIK3R3, SSUH2, SYN2, CETP, SYN3, NHERF2, APOLD1, PODXL, DOCK9, F8, SHANK3, CASKIN2, MCF2L, EPAS1, LNX1, RBP7, CD300LG, MAP3K6, ADAM15, CAPN11,
TAF1C, SEMA3G, RASGRF2, GFOD1, ROBO4, ADCY4, CA4, USHBP1, KDR, A2M, PKN3, GPR146, ATOH8, SCARB1, ICAM2, NOSTRIN, EGFL7, CRIM1, NOX5, GPIHBP1, PTPRM, ABCB1, CCDC68, ST6GALNAC3, SH2D3C,
ZBTB46, CD320, CDH5, PECAM1, RAPGEF3, SEC14L1, RGCC, TIE1, SYNE1, ITGA9, CLDN5, EFNB1, SHE, ARAP3, THSD1, JAG2, SCARF1, HEY1, CD36, KANK3, AQP7, LRRC70, PDE2A, LDLRAD2, ITGA1,
CD109, FCN3, IFI27, TMEM204, RPGR, ESAM, S1PR1, ITGA6, PLCG1, EXOC3L1, TACC1, MIER2, LDB2, GNG11, SLCO4A1, VWF, ANKRD29, PCDH12, ABLIM3, LIFR, RUNDC3B, SHROOM4, EPHB4, LPAR6, MAPK11

Gene set: Thymus-capillary endothelial cell
capillary endothelial cell from thymus associated with CL_0002144 (Tabula Sapiens)
